# regulation of meiotic nuclear division

Organism: Homo sapiens
Source: Harmonizome dataset GO Biological Process Annotations 2023
Set type: biological process
Association: gene-biological process associations from curated gene annotations
Measurement: association by literature curation

Any process that modulates the frequency, rate or extent of meiosis, the process in which the nucleus of a diploid cell divides twice forming four haploid cells, one or more of which usually function as gametes. (Gene Ontology, GO_0040020)

Genes (8):
FBXO43 NPM2 FBXO5 NANOS2 OOEP DMRT1 WEE2 SIRT2

Link: http://amigo.geneontology.org/amigo/term/GO_0040020
